GO term: intracellular pH reduction
Species: Drosophila melanogaster
Database: Gene Ontology annotations
Description: Any process that reduces the internal pH of a cell, corresponding to an increase in hydrogen ion concentration.
Identifier: GO:0051452
Synonyms: cell pH reduction; cellular acidification; reduction of cellular pH; reduction of pH in cell
Parent terms: is a regulation of intracellular pH
Child terms with annotated genes: vacuolar acidification (24); endosomal lumen acidification (2)
Aspect: biological process
Evidence codes: IBA biological aspect of ancestor; IGI genetic interaction; IMP mutant phenotype

Genes annotated directly (3):
- Vha100-1 (Vacuolar H[+] ATPase 100kD subunit 1): involved in, IMP PMID:20513768
- GPHR (Golgi pH Regulator): involved in, IGI with UniProtKB:B7ZAQ6 PMID:24357227; IBA
- Ae2 (Anion exchanger 2): involved in, IMP PMID:27821494

Further genes annotated to more specific terms (25):
CG14671 CG9592 ClC-c Rbcn-3A Rbcn-3B Snapin Vha100-2 Vha100-3 Vha100-4 Vha100-5 Vha16-1 Vha16-2 Vha16-3 Vha16-4 Vha16-5 Vha36-1 Vha36-2 Vha36-3 Vha55 Vha68-1 Vha68-2 VhaAC39-1 VhaAC39-2 VhaSFD Wdr24
